somatic muscle development
Rattus norvegicus, Gene Ontology annotations

The process whose specific outcome is the progression of the somatic muscle over time, from its formation to the mature structure. Somatic muscles are striated muscle structures that connect to the exoskeleton or cuticle.

Identifier: GO:0007525
Parent terms: is a muscle structure development
Aspect: biological process
Evidence codes: IBA biological aspect of ancestor; ISO sequence orthology

Genes annotated directly (2):
- Hspb2 (heat shock protein family B (small) member 2): acts upstream of or within, ISO
- Ppp2r3a (protein phosphatase 2, regulatory subunit B'', alpha): involved in, IBA; ISO
